# VAMP8

Organism: Homo sapiens
Source: Harmonizome dataset Pathway Commons Protein-Protein Interactions
Set type: interacting protein
Association: protein-protein associations from low-throughput or high-throughput protein-protein interaction data
Measurement: association by data aggregation

vesicle-associated membrane protein 8. This gene encodes an integral membrane protein that belongs to the synaptobrevin/vesicle-associated membrane protein subfamily of soluble N-ethylmaleimide-sensitive factor attachment protein receptors (SNAREs). The encoded protein is involved in the fusion of synaptic vesicles with the presynaptic membrane.[provided by RefSeq, Jun 2010] (NCBI Entrez Gene Database, 8673)

Genes (1164):
ABCC3, ABCE1, ABHD16A, ABLIM1, ABR, ACAP2, ACAT1, ACER3, ACO2, ACOT11, ACP1, ACSM3, ACTC1, ACTG1, ACTG2, ACTN4, ACTR2, ACTR3, ADAM10, ADAMTSL4, ADRB1, ADRM1, AFDN, AGFG1, AGK,
AGR2, AHNAK, AIDA, AIFM1, AIMP2, AK2, AKR7A2, AKT1S1, ALDH18A1, ALDOA, ALYREF, ANKHD1, ANKRD11, ANKRD17, ANP32B, ANXA1, ANXA11, ANXA2, ANXA3, ANXA4, ANXA5, ANXA6, ANXA7, ANXA9, AP1G1,
AP1M2, AP2A1, AP2B1, AP2M1, AP2S1, AP3D1, APOE, APRT, ARAF, ARAP1, ARCN1, ARF1, ARF4, ARF5, ARHGAP35, ARHGAP8, ARHGEF10L, ARL1, ARL2, ARL6IP1, ARL8A, ARPC4, ASAH1, ASNS, ASPSCR1,
ASS1, ATAD3A, ATG5, ATG7, ATM, ATP4A, ATP5F1B, ATP5F1C, ATP5ME, ATP5PO, ATP6V0A1, ATP6V0C, ATP6V0D1, ATP6V1A, ATP6V1B1, ATP6V1B2, ATP6V1C1, ATP6V1C2, ATP6V1D, ATP6V1E1, ATP6V1G1, ATP6V1H, ATXN2L, AVP, BAD,
BAIAP2, BANF1, BAZ1A, BAZ1B, BCAP29, BCAP31, BCAR1, BCCIP, BET1, BIN1, BLOC1S5, BLOC1S6, BLVRB, BOLA2, BRAF, BUB3, BYSL, C1QBP, CAB39, CAB39L, CACYBP, CAD, CADPS2, CALR, CANX,
CAPN1, CAPN5, CAPNS1, CAPRIN1, CAPZA1, CAPZB, CASK, CBL, CBX3, CCAR1, CCDC50, CCND1, CCT2, CCT3, CCT4, CCT5, CCT6A, CCT7, CCT8, CD2AP, CD63, CD9, CDC25A, CDC42, CDC42BPB,
CDC5L, CDIPT, CDK1, CDK18, CDK4, CDK5, CENPV, CEP250, CFL1, CGN, CHCHD3, CHD3, CHD4, CHMP1A, CHMP1B, CHMP2A, CHMP2B, CHMP3, CHMP4B, CHMP5, CHP1, CHRM2, CHRM4, CIRBP, CISD2,
CKAP4, CKAP5, CKB, CLASP1, CLASP2, CLIC1, CLINT1, CLTA, CLTC, CNBP, CNN2, CNOT1, CNPY3, COASY, COG3, COG4, COMMD3, COPA, COPB1, COPB2, COPE, COPG1, COPZ1, CPNE1, CPNE3,
CPSF7, CRKL, CRTC1, CSE1L, CSNK1A1, CSNK2A2, CSNK2B, CTNNB1, CTNND1, CTSB, CTSD, CTSH, CUTA, DARS1, DAZAP1, DBN1, DCAF7, DCTN2, DCTN3, DDOST, DDX1, DDX17, DDX18, DDX21, DDX39B,
DDX3X, DDX42, DDX47, DDX5, DECR1, DENND4A, DES, DGKK, DGKQ, DHX15, DHX16, DHX30, DIAPH1, DIDO1, DIMT1, DNAJC13, DNAJC5, DNAJC6, DNAJC7, DNM2, DNMBP, DNMT1, DOCK1, DOCK5, DOCK6,
DRD1, DRD5, DRG1, DST, DUSP3, DYNC1H1, DYNC1I2, DYNC1LI2, EBNA1BP2, ECSIT, EDC4, EEF1B2, EEF1D, EEF1E1, EEF1G, EEF2, EFTUD2, EHD1, EHD4, EIF2A, EIF2B1, EIF2B2, EIF2B3, EIF2B4, EIF2B5,
EIF2D, EIF2S1, EIF3A, EIF3B, EIF3C, EIF3D, EIF3E, EIF3I, EIF3K, EIF3L, EIF4A1, EIF4A3, EIF4E, EIF4E2, EIF4G1, EIF4G2, EIF4H, ELAVL1, ELMO3, ELP6, EMD, ENO1, EPB41L2, EPHA2, EPRS1,
EPS15L1, EPS8, EPS8L2, EPS8L3, ERGIC1, ERGIC3, ERLIN1, ERLIN2, ESD, ESYT1, ETF1, EXOC1, EXOC2, EXOC3, EXOC4, EXOC5, EXOC6, EXOC7, EXOC8, FAM53C, FARSB, FASN, FBL, FBXO32, FCGBP,
FERMT3, FGD4, FKBP4, FLNA, FLNB, FLNC, FLOT1, FN1, FNBP1L, FOXO3, FRMPD3, FSCN1, FTH1, FTL, FUBP1, FUBP3, FUS, G3BP1, GAA, GABARAP, GALK1, GANAB, GAPDH, GART, GBA1,
GBF1, GCN1, GDI2, GGH, GIGYF2, GLRX3, GLYR1, GNA11, GNA14, GNAI1, GNAI2, GNAI3, GNAO1, GNAQ, GNAS, GNAT2, GNB1, GNB1L, GNB2, GNB3, GNB4, GNG11, GNG3, GNG4, GNG8,
GOLGA7, GOLIM4, GOLPH3, GOPC, GOSR1, GOSR2, GP1BB, GPRC5A, GRB2, GRIPAP1, GRM2, GRM3, GSK3B, GSTK1, GSTP1, GTF2B, H1-10, H1-4, H1-5, H2BC13, H3-4, H4C6, HADHA, HBA2, HBE1,
HBG1, HBG2, HBZ, HCFC1, HDAC4, HDAC7, HEATR1, HGS, HIP1, HIP1R, HK2, HLA-C, HMGA1, HMGB1, HMGB2, HNRNPA0, HNRNPA1, HNRNPA2B1, HNRNPA3, HNRNPAB, HNRNPC, HNRNPD, HNRNPDL, HNRNPF, HNRNPH1,
HNRNPH3, HNRNPK, HNRNPL, HNRNPM, HNRNPR, HNRNPU, HOOK1, HP1BP3, HSD17B10, HSD17B3, HSP90AA1, HSP90AB1, HSPA1B, HSPA5, HSPA8, HSPA9, HSPB1, HSPD1, HSPE1, HTR1A, HTR1B, HTR1D, HTR1E, HTR1F, HTT,
IARS1, IGF2BP1, IGF2BP2, IGF2R, IGHG1, IGKC, IL20RA, ILF3, ILKAP, IMMT, INPPL1, IPCEF1, IPO5, IPO7, IQGAP1, IQGAP2, IQGAP3, IRS2, IST1, ITGA4, ITGA5, ITGB1, ITSN2, JAK1, KHSRP,
KIDINS220, KIF1A, KIF1B, KIF1C, KIF20B, KIF23, KIF2A, KIF2C, KIF4A, KIF5B, KIFC1, KLC1, KLC2, KLC3, KLC4, KPNA2, KPNB1, KRT1, KRT10, KRT16, KRT18, KRT19, KRT2, KRT6A, KRT8,
KRT9, KSR1, LAMP1, LAMP2, LAMTOR1, LARP1, LARS1, LDHA, LDHB, LGALS1, LGALS4, LGMN, LGR5, LIMA1, LIN7C, LMNA, LMNB1, LMO7, LONP1, LRCH4, LRP10, LRPPRC, LRRC59, LSM3, LSR,
LYPLA1, LYPLA2, MACF1, MACROD1, MACROH2A1, MAD2L1, MAP2K3, MAP2K4, MAP2K6, MAP3K2, MAP4, MAPK1, MAPK14, MAPK3, MAPK7, MAPK8, MAPK8IP3, MAPKAPK3, MAPRE1, MARK2, MARK3, MARS1, MAST2, MAST3, MATR3,
MBNL1, MCM2, MCM3, MCM4, MCM5, MCM6, MCM7, MDH2, MDN1, MEMO1, MIF, MITD1, MLH1, MOSPD2, MRPL19, MRPL43, MRPS23, MRTO4, MSN, MTHFD1, MTOR, MTREX, MUC2, MVP, MYBBP1A,
MYH10, MYH9, MYL4, MYL6, MYO18A, MYO1B, MYO1D, MYO3B, MYO7B, MYOF, NAA15, NAA38, NACA, NADK, NAPA, NAPG, NAT10, NCAPG, NCF4, NCSTN, NDFIP2, NDRG1, NDUFA2, NDUFS1, NDUFS3,
NDUFS8, NIBAN2, NONO, NOP56, NPM1, NQO1, NRAS, NRBP1, NSF, NSMCE3, NSUN2, NT5C3B, NTPCR, NUCLEOLIN, NUDC, NUDT21, NUP155, NUP205, NUP210, NUP214, NUP50, NUP93, OSBP, OSBPL10, OSBPL3,
OXTR, PABPC1, PABPC4, PAFAH1B3, PAK4, PARD3, PARP1, PARP12, PARVA, PCBP1, PCBP2, PCM1, PCMT1, PDCD10, PDCD4, PDCD6, PDCD6IP, PDHA1, PDS5A, PDS5B, PDYN, PDZD11, PENK, PES1, PFDN2,
PFKFB2, PFKL, PFKP, PFN1, PGAM5, PHB1, PHB2, PHF5A, PHGDH, PI4KA, PICALM, PIK3C2B, PIK3R1, PIK3R2, PIN1, PITPNA, PITPNB, PKM, PKN2, PKP2, PKP4, PLA2G4A, PLA2G4B, PLBD1, PLEC,
PLEK2, PLEKHA2, PLEKHA5, PLEKHA7, PLEKHF2, PLEKHG3, PLEKHH1, PLIN3, PLPP2, PLS1, PMS2, PMVK, PNN, PNP, POMC, PPA1, PPIA, PPID, PPIH, PPIL1, PPM1A, PPP1CA, PPP1CB, PPP1CC, PPP1R7,
PPP1R9B, PPP2CA, PPP2R1A, PPP4R3A, PPP5C, PPT1, PRAF2, PRDX1, PRDX2, PRDX3, PRDX6, PRKAB1, PRKACA, PRKACB, PRKACG, PRKAG1, PRKAR2A, PRKAR2B, PRKCD, PRKCI, PRKDC, PRKX, PRMT1, PRMT5, PRPF3,
PRPF8, PRRC2C, PSEN1, PSMA1, PSMA3, PSMA4, PSMA5, PSMA6, PSMA7, PSMB1, PSMB2, PSMB6, PSMC5, PSMC6, PSMD11, PSMD12, PSMD13, PSMD2, PSMD9, PSME3, PTBP1, PTGDS, PTGES3, PTK2, PTP4A1,
PTP4A2, PTPN1, PTPN11, PTPN14, PTPN23, PTPRH, PUM1, PYCR1, QARS, QKI, RAB10, RAB11B, RAB11FIP1, RAB11FIP2, RAB13, RAB14, RAB17, RAB18, RAB19, RAB1A, RAB21, RAB22A, RAB23, RAB2A, RAB33B,
RAB35, RAB3GAP1, RAB43, RAB5A, RAB5B, RAB5C, RAB6A, RAB7A, RAB8A, RAB9A, RABAC1, RABEP1, RABL3, RABL6, RAC1, RAC2, RACGAP1, RACK1, RAD23B, RAF1, RALA, RALB, RALY, RAN, RANBP1,
RANBP17, RANGAP1, RAP1A, RAP1B, RAP1GDS1, RAP2B, RAPGEF4, RAPGEFL1, RARS1, RASL11A, RASSF8, RAVER1, RBM14, RBM3, RBM4, RBMX, RBX1, RCC2, REEP1, RFC4, RHEB, RHOA, RHOT1, RHOT2, RIF1,
RIMS1, RINT1, RMND1, RPA1, RPL10, RPL10A, RPL11, RPL12, RPL13, RPL14, RPL15, RPL17, RPL18, RPL18A, RPL19, RPL22, RPL23, RPL23A, RPL26, RPL27A, RPL28, RPL30, RPL31, RPL32, RPL35,
RPL36, RPL38, RPL4, RPL5, RPL6, RPL7, RPL7A, RPL8, RPLP0, RPN1, RPS10, RPS11, RPS13, RPS14, RPS15A, RPS16, RPS18, RPS19, RPS2, RPS20, RPS21, RPS23, RPS25, RPS26, RPS27,
RPS28, RPS3, RPS3A, RPS4X, RPS5, RPS6, RPS6KA5, RPS8, RPS9, RPSA, RRAS, RRAS2, RRBP1, RSF1, RSL1D1, RSU1, RTN3, S100A11, S100A7, S100A8, SACM1L, SAR1A, SAR1B, SART3, SCAMP1,
SCAMP2, SCAMP3, SCAP, SCARB2, SCFD1, SCFD2, SCP2, SCRIB, SDCBP, SDF4, SDHA, SDHB, SEC22B, SEC23A, SEC24C, SEC31A, SEC61A1, SEC61B, SEL1L, SELENBP1, SEPTIN10, SEPTIN11, SEPTIN14, SEPTIN2, SEPTIN7,
SEPTIN8, SEPTIN9, SERPINA3, SERPINF1, SF1, SF3B3, SFPQ, SFT2D3, SGK3, SH3D19, SHB, SHROOM2, SIGMAR1, SKP1, SLC25A23, SLC25A33, SLC25A5, SLC25A6, SLC2A1, SLC30A9, SLC35F6, SLC6A3, SLIRP, SMAD2, SMAD4,
SMARCA4, SMARCA5, SMC1A, SMC2, SMC3, SMC4, SNAP23, SNAP25, SND1, SNF8, SNPH, SNRNP200, SNRNP70, SNRPA1, SNRPD1, SNRPD2, SNRPF, SNU13, SNX1, SNX12, SNX13, SNX14, SNX2, SNX3, SNX4,
SNX5, SPECC1L, SPTAN1, SPTBN1, SQSTM1, SRGAP2, SRI, SRM, SRP14, SRP9, SRSF1, SRSF6, SRSF9, SSRP1, STAG1, STAM, STAMBP, STAMBPL1, STAP2, STARD10, STARD5, STAT1, STAT3, STAT5B, STEAP3,
STIP1, STMN1, STOM, STOML2, STON2, STX12, STX16, STX17, STX18, STX1A, STX1B, STX2, STX3, STX4, STX5, STX6, STX7, STX8, STXBP2, STXBP3, SWAP70, SYK, SYNCRIP, SYNE2, SYNJ2BP,
TACSTD2, TAGLN, TAGLN2, TAP1, TAP2, TARDBP, TARS1, TBC1D1, TBC1D15, TBC1D4, TCERG1, TCP1, TEC, TFAM, TFRC, TIA1, TIAL1, TIAM1, TJP1, TJP2, TLN1, TLN2, TM9SF1, TMED10, TMEM192,
TMOD3, TMPO, TMSB4X, TNFAIP8, TNPO1, TOM1, TOMM34, TOP1, TOP2A, TP53BP2, TPR, TPRG1L, TPX2, TRAP1, TRAPPC3, TRAPPC4, TRH, TRIM23, TRIM24, TRIM28, TRIP11, TRRAP, TSC1, TSC2, TTC9C,
TTLL12, TUBB, TUBB4B, TUBB6, TUFM, TXLNA, TXLNG, TXN, TXN2, TYMS, U2AF2, UBAP2L, UBC, UBE2G2, UBE2M, UBL5, UCHL3, UCK2, UHRF1, ULK3, UNC93B1, UPF1, URGCP, USE1, USH1C,
USP8, USP9X, UTP18, VAC14, VAMP2, VAMP3, VAMP7, VAPA, VAPB, VARS1, VASP, VAV2, VCAM1, VCL, VCP, VDAC1, VDAC2, VIM, VIPAS39, VPS16, VPS18, VPS25, VPS26A, VPS28, VPS29,
VPS33A, VPS33B, VPS35, VPS36, VPS37B, VPS4A, VPS4B, VPS51, VTA1, VTI1A, VTI1B, WASF2, WASHC2A, WASL, WDR36, XPO4, XPO5, XPO7, XPOT, XRCC5, XRCC6, YARS1, YBX1, YES1, YTHDF2,
YWHAB, YWHAE, YWHAG, YWHAH, YWHAQ, YWHAZ, ZER1, ZFP36L2, ZFPL1, ZFYVE1, ZW10, ZWILCH, ZWINT, ZYX

Link: http://www.ncbi.nlm.nih.gov/gene/8673
